Organism: Homo sapiens
Source: ChEA3 tissue library, brain
Content: genes co-expressed with the factor in samples of this tissue

Co-expressed genes (300):
PHIP, CHD9, ASPM, PTBP2, PPP6R3, DOCK11, KLHL24, PPIP5K2, THUMPD1, ARID2, PGAP1, MIB1, ZMYM2, PCDHA4, ALG10B, BNIP3L, ATM, CENPF, ZNF626, CLN5, PCMTD1, KIF14, EIF4E, ZNF292, SYNE2,
MMS22L, KMT2A, RP4-687K1.2, FAT4, DMRTA2, CEP170, RANBP17, ZNF638, RFX3, INTS6, CTD-2554C21.2, DYRK2, STX8P1, OGA, KDM5B, FOXG1, DMXL1, CEP192, G2E3, ANP32E, CCDC14, KIF20B, PDK1, ORC4, ZC3H12C,
TOP2B, CCDC18, STRN3, MATR3, ZNF615, UGT2A1, ALPK1, MRPL42, TLK1, SMARCAD1, BAZ2B, RBM17P3, SKIL, STON2, ADAM10, UBR5, ZNF254, JMJD1C, ACSM2A, HDAC9, BAG4, TGFBR1, LDHAL6CP, AC011043.1, ZNF532,
MGAT4C, DDX6, HMGCS1, CENPE, ACVR2B, LRRC37A14P, AEBP2, UBA6, KMT2E, CD46, BUB1, HECA, GABPB2, TRAPPC3L, CSNK1A1, AKAP13, KCNE4, CEP295, RIMKLB, HAPSTR1, USP9X, PUS7L, ZNF117, CXADR, ARL5B,
ZNF462, SLC35F5, TMEM182, AL365202.1, RIF1, NR2E1, CBX5, XPO1, TIGD1, SOX9, FAM171B, BCL11A, ECT2, FNBP1L, TMEM33, MED13, CFAP69, RO60, FZD3, DAAM1, ETNK1, WTAP, PDCD4, TBL1XR1, CTNND1,
PANK3, ERGIC2, RP11-749H20.3, CNOT2, LDHC, MYEF2, RP11-3K24.1, TOP2A, ZNF518B, FAM117B, C9orf72, RIN2, SETBP1, GPBP1, PDE7A, HLTF, SMCHD1, TOB1, TET2, SINHCAF, MARCHF6, SSBP2, TRA2A, ELMOD2, TOPORS,
ARMC1, ARFGEF1, ZNF460, MED17, UGGT2, PAN3, BZW1, SOX11, EMX2, PCM1, KMT2C, XRCC4, TAOK1, TIA1, LRCH2, BIRC6, CRACR2A, RAPGEF6, HBP1, PUM2, ANKRD44, STMN1, C18orf54, XRRA1, PIKFYVE,
ARRDC3, MFN1, ZC3H13, GNAI3, CCDC73, NUP155, LRP6, HNRNPA0, RPL7, EIF3E, DNAJC10, API5, CREB1, SLCO5A1, CTNNB1, PTAR1, AL023806.1, TCF4, SP3, KANSL1L, ACSM2B, ANKRD10, WDR36, NXNL2, RP11-147L13.7,
NEIL3, OR13C1P, UBN2, PCMTD2, CHD1, RP11-453N18.1, YWHAZ, RP11-153M7.3, NUSAP1, NUP50, ZNF124, TFAP2C, DPH6, SRSF6, XPR1, SOS2, ZBED5, CCNC, PARP15, AGO1, KLHL28, PTPRG, PDS5A, ZBTB37, HTN1,
ASB3, CYSLTR1, SESN3, MAP1B, TNPO1, MTCYBP14, TMPO, HMGA2, MAPK8, SCYL2, ATL2, MEIS3P2, MIER1, FNIP1, AGO3, HNRNPH1, STK17B, ISX, GADL1, PNISR, SLC25A36, RNF150, G3BP1, ELF2, RPS3A,
CEP350, REXO1L1P, LCORL, LCLAT1, ZNF8, CKS2, OGT, FSIP2, RTKN2, GOLGA6L9, PAPOLA, TEX35, WNK3, RBPJ, EYS, USP47, BTAF1, MTPAP, PDLIM3, PTEN, SLC4A7, ID4, RP11-484L7.2, SREK1, ZC3H11A,
YTHDC2, FIGN, SCART1, LBR, OCLN, DCUN1D4, IVNS1ABP, NHSL1, KANSL1, PHC3, RP11-386I23.1, CKAP5, LRRN1, CLK1, KDM5A, ARHGAP5, RNMT, AQR, ZBTB44, UBXN7, ANKRD50, REV3L, LINC02898, HIF1A, RP11-1023L17.1

Transcription factor: ZBTB10 (zinc finger and BTB domain containing 10)
